GOMF_SINGLE_STRANDED_DNA_EXODEOXYRIBONUCLEASE_ACTIVITY
Homo sapiens, MSigDB 2026.2.Hs, GO molecular function

single-stranded DNA exodeoxyribonuclease activity

Exact source: GO:0008297

Members (9):
ISG20, MEIOB, EXD2, POLE, POLG, EXO1, EXO5, TATDN3, MGME1
